Organism: Homo sapiens
Source: ChEA3 tissue library, upper GI
Content: genes co-expressed with the factor in samples of this tissue

Co-expressed genes (300):
GJD3, HNRNPLP2, GUCA1B, LGMNP1, CYP2D8P, MPRIPP1, ACTN4P1, RP11-173E2.1, RAP2CP1, P2RY12, SPATA31F1, FSHR, OR13D1, NUS1P3, RHOQP3, AC104131.1, HMGN2P3, RPS13P2, RP11-805F19.4, RP11-665C16.9, NRGN, AP000563.2, RP11-101E3.5, SERPINA5, FAM120A2P,
RCC2P4, RP11-295B17.6, EEF1A1P38, RP11-295K3.1, CD5, HAUS6P1, RPS11P5, TRIM39, TMEM63C, TNXA, F8A2, CDC37L1, KBTBD4, ZIC2, RNF103-CHMP3, FOXO3B, PCDHGA7, AC255361.1, KCNMB3P1, VIT, DOCK6, TANC1, CTD-2545G14.7, FPR3, MTCO1P12,
ANO2, ABHD6, AKAP3, LRRC37A17P, RPS4XP22, GGT1, ENO1P4, FBXO31, SYNE3, PPP1R16B, GPAM, SGK2, TSPAN11, LHX6, OCRL, SLC71A2, ZFYVE9, ARHGAP42, TESK2, SAC3D1, RP11-514O12.4, DHX32, HNRNPA1P12, MARCO, NR2C2,
IRS2, TESK1, MTND4LP30, NOD1, YPEL5P2, BAZ1B, LY6G6E, NUAK1, SLC36A1, ZNF768, UGT2B10, FAM209A, IPO4, CC2D1B, ZNF700, FAM197Y7, WNT10B, SPATA21, FAM197Y3, RP11-747I9.1, FAM81A, CRTAC1, SPACA1, HLCS, FHL5,
DOLK, BTF3P7, RP11-548K23.11, TRAK2, SLC25A20, SVIL2P, MTMR9LP, AC090498.1, CTD-2015H6.2, SHISA8, FASTKD5, TEAD4, ZNF705A, ATP6V1B2, RP11-887P2.3, CTD-2319I12.10, PLXNA4, ATP13A3, DOCK4, MIX23P3, CNNM4, HPS6, CKAP2L, AC067945.3, RPL23AP59,
MUS81, HDAC1P1, LIN37, SNX19, ZFYVE27, BAX, RBMX2P1, WDR46, ABCB10, ERF, ATP5MC1P6, SPATA20, RP11-106E7.1, AMBRA1, RPS4XP20, VAPB, DCAF4, ATOSB, ZNF574, KB-67B5.12, RP11-212P7.1, ZNF783, CR1, ECD, DENND4C,
MAGIX, LMBRD2, NPAS1, APOM, RPS7P8, CTD-2207O23.12, CFH, KMT5C, QARS, SETP4, BLTP3B, SBNO2, TMED11P, MRPL53P1, FAM168B, ZXDA, HOMEZ, RP11-568J23.1, UBE4B, NACC2, VPS25, PNPT1P1, KCTD2, SLFN5, TPT1P5,
RP11-190C22.1, RPL23AP85, GMPSP1, OSBPL10, C10orf95, CHMP4B, UBE2K, PI4K2A, PHB1P19, RP11-420A21.1, GOLGA8Q, ARHGAP44, MAP3K10, G3BP2, TBK1, URB1, ALDOB, PIK3R4, SHANK3, EXOC6B, RNF6, ARHGEF34P, LUZP4P1, PRDM4, FOXJ2,
TM4SF19-DYNLT2B, CYP21A2, EIF2S2P4, RP11-18B3.2, TRIM47, EEF1A1P14, EPSTI1, SRPK1, RAMP3, RP11-382N13.1, RLIMP1, OR7E128P, RBP2, IL6R, ARSB, ADIPOR2, TMT1B, NOL6, ITLN1, YTHDF2P1, CNTROB, PIGN, CSK, WDR20, MAFG,
MRC1, NOMO1, H2BC3, AC098824.6, FNDC5, RAPGEF5, SRRD, MAN2B1, CREB3L3, RP3-384D21.2, DOCK1, CCNY, ABHD4, GAL3ST3, HIRA, FZD4, ASAP3, GPS1, RGPD4, B3GNT3, NAA50, S1PR5, STAT5B, IGIP, ZNF256,
PSME4, ACP2, RPS2P44, PODXL, RP11-270M14.1, MAP3K12, SLC4A11, SPATA2L, WDR36, FRMD6, DMXL1, STK24, POU5F1B, GPR132, RPUSD1, ZNF75D, FARP2, RP3-486I3.4, GOLGA6L10, RP11-1396O13.2, SUSD1, HNRNPA1P10, ABCF3, RP11-1042B17.1, AP2B1,
CKS1BP7, TACR1, ABHD5, RPL7P9, TGIF2-RAB5IF, IGSF9B, PKP4, PLEKHB1, CEP170B, PRMT6, CTDSP1, RP11-139K1.2, APOF, PACSIN3, RP11-477G18.2, PDCD2L, NHLRC1, FAM234A, C11orf24, CRIM1, KCTD3, MEI4, RP11-512F24.1, SLC25A10, PMCH

Transcription factor: NRF1 (nuclear respiratory factor 1)
